Organism: Homo sapiens
Source: Harmonizome dataset Pathway Commons Protein-Protein Interactions
Set type: interacting protein
Association: protein-protein associations from low-throughput or high-throughput protein-protein interaction data
Measurement: association by data aggregation

Genes (18):
- ARL1 (ARF like GTPase 1)
- BCL2L11 (BCL2 like 11)
- CALM1 (calmodulin 1)
- CASP10 (caspase 10)
- CDC42 (cell division cycle 42)
- CREB3L3 (cAMP responsive element binding protein 3 like 3)
- ELAVL1 (ELAV like RNA binding protein 1)
- FBL (fibrillarin rRNA 2'-O-methyltransferase)
- FBXO25 (F-box protein 25)
- HNF4A (hepatocyte nuclear factor 4 alpha)
- MAGEA6 (MAGE family member A6)
- PAK2 (p21 (RAC1) activated kinase 2)
- PSMB1 (proteasome 20S subunit beta 1)
- PSMC4 (proteasome 26S subunit, ATPase 4)
- RUVBL2 (RuvB like AAA ATPase 2)
- SSR4 (signal sequence receptor subunit 4)
- TULP3 (TUB like protein 3)
- UBC (ubiquitin C)

Gene set: RIOK3
RIO kinase 3. This gene was identified by the similarity of its product to the Aspergillus nidulans SUDD protein, an extragenic suppressor of the heat-sensitive bimD6 mutation that fails to attach properly to the spindle microtubules at a restrictive temperature. The specific function of this gene has not yet been determined. [provided by RefSeq, Jul 2008] (NCBI Entrez Gene Database, 8780)
Link: http://www.ncbi.nlm.nih.gov/gene/8780
